Pathway: glycogen biosynthesis II (from UDP-D-Glucose)
Species: Mus musculus
Database: MouseCyc, ConsensusPathDB

Genes (5):
Gys2, Gbe1, Gys1, Ugp2, Gyg1
